Organism: Homo sapiens
Source: Harmonizome dataset COSMIC Cell Line Gene CNV Profiles
Set type: cell line
Association: gene-cell line associations by copy number variation of gene across cell lines
Measurement: copy number variation by microarray

Low copy number (1):
AXDND1

Gene set: SNU-175
cell line derived from large_intestine (Cancer Cell Line Encyclopedia)
